Gene list: Lower mesodermal defects sequence
Species: Homo sapiens
Database: Enrichr library Rare Diseases AutoRIF ARCHS4 Predictions
Set type: genes associated with a disease
Resource: https://amp.pharm.mssm.edu/geneshot/

Genes (200):
AC009336.19, AC018804.6, AC073135.3, ACTN2, ADAM11, ADCY5, ADCY6, ADGRL1, ADPRHL1, ADRA2C, AGAP1, AGL, ALPK3, AMOTL1, ANKRD1, ARHGAP33, ATN1, ATP2A2, ATPAF1, AVPR1B, B4GALNT4, CAND2, CAP2, CASQ2, CCKBR,
CDC42BPB, CDH2, CDH24, CDK16, CELF3, CELSR2, CELSR3, CER1, CKB, CKMT2, COLEC12, CORO6, CRIP2, CRMP1, CSNK1E, CSRP3, CTB-50L17.10, CYP26A1, DAB2IP, DACT2, DAG1, DBN1, DCHS1, DIO3, DIRAS1,
DLX1, DNAJB5, DPYSL5, DVL3, EDA, EEF1A2, EPHB4, FBXL19, FERMT2, FGF17, FHOD3, FOXC1, FZD5, GAL, GALNT17, GATA4, GATA6, GRP, GSC, GTF3C1, HHATL, HMX1, HOXB3, HOXB6, HOXB9,
HOXC10, HOXC4, HOXC6, HOXC9, HOXD10, HOXD11, HOXD13, HOXD4, HOXD9, HRC, HSPB8, INSL5, JPH2, KCNG1, KCNK6, KCNQ2, KHSRP, KIF1A, KIF1C, KIF26A, KLC2, KLRG2, LAPTM4B, LDB3, LEFTY1,
LEFTY2, LINC02693, LMNB2, LRIG3, MACROH2A2, MAP4, MAST2, MAZ, MB, MEGF8, MEIS3, MICAL3, MMP15, MTA1, MTCL2, MYBPC3, MYH7, MYL3, MYOM1, MYOM2, MYOZ2, NALF2, NKX2-5, NLGN2, NMNAT1P3,
NMRK2, NPPB, NRN1, NT5DC2, NTN1, NUAK1, NXN, OBSCN, P3H2, PACSIN3, PCBP4, PCDH10, PEBP4, PFKM, PKD1, PLEKHG5, PLN, POPDC2, PPFIA3, PPP2R1A, PPP5C, PRR36, PRRC2B, PTMS, PTPRS,
RAB17, RAC3, RBFOX2, RBM24, RHOBTB3, ROR2, RP13-492C18.2, RUSC2, SCN5A, SEMA6C, SGCG, SHC2, SLC25A4, SLC2A3, SLC41A1, SMAD6, SMO, SMYD1, SNTA1, SOX17, SPEG, SPINDOC, SPTAN1, SRL, STK25,
STYXL2, SYNPO2L, TBX1, TCAP, TEAD2, TEAD4, TICRR, TLE2, TLX3, TNNC1, TNPO2, TSPAN9, TUBB3, TYRO3, UBA1, UBFD1, UNC45B, USP22, VANGL2, WNK2, ZNF205, ZNF358, ZNF571, ZNF703, ZNF768
